Transcription factor: KLF10 (KLF transcription factor 10)
Species: Homo sapiens
Database: TFLink, small-scale evidence

Targets (9):
- CDKN1A (cyclin dependent kinase inhibitor 1A): chromatin immunoprecipitation assay, inferred by curator [GTRD, TRRUST]; PMID 27924024, 29087512, 12173049
- EGFR (epidermal growth factor receptor): inferred by curator [TRRUST]; PMID 29087512, 22025675
- FGFR1 (fibroblast growth factor receptor 1): chromatin immunoprecipitation assay, inferred by curator [GTRD, TRRUST]; PMID 23569208, 29087512, 27924024
- FOXP3 (forkhead box P3): inferred by curator [IntAct_via_DoRothEA]; PMID 22896699, 24944246, 24234451
- ITGAD (integrin subunit alpha D): inferred by curator [TRRUST]; PMID 15087465, 29087512
- PTGS1 (prostaglandin-endoperoxide synthase 1): inferred by curator [TRRUST]; PMID 29087512, 23178857
- SERPINE1 (serpin family E member 1): chromatin immunoprecipitation assay, inferred by curator [GTRD, TRRUST]; PMID 27924024, 29087512, 12173049
- STMN1 (stathmin 1): chromatin immunoprecipitation assay, inferred by curator [GTRD, TRRUST]; PMID 27924024, 29087512, 18930345
- TGFB1 (transforming growth factor beta 1): inferred by curator [IntAct_via_DoRothEA]; PMID 24234451, 19602726
